Organism: Homo sapiens
Source: Gene Ontology annotations
Aspect: biological process
Evidence codes: IBA biological aspect of ancestor; IDA direct assay; IEA electronic annotation; ISS sequence or structural similarity; TAS traceable author statement

Genes annotated directly (8):
- CST7 (cystatin F): involved in, IBA
- CX3CL1 (C-X3-C motif chemokine ligand 1): involved in, ISS (occurs in neuron)
- GRN (granulin precursor): involved in, ISS; IEA
- LDLR (low density lipoprotein receptor): involved in, ISS (occurs in cerebral cortex; occurs in hippocampal formation); IEA
- NR1D1 (nuclear receptor subfamily 1 group D member 1): involved in, ISS; IEA
- PTPRC (protein tyrosine phosphatase receptor type C): involved in, TAS (occurs in membrane) PMID:15095367
- SYT11 (synaptotagmin 11): involved in, ISS; IEA
- TAFA3 (TAFA chemokine like family member 3): involved in, ISS; IBA

Complexes and other annotated entities (2):
- hsa-miR-155-5p: involved in, IDA (occurs in microglial cell; part of defense response to virus) PMID:24885259
- hsa-miR-124-3p: involved in, ISS

GO term: negative regulation of microglial cell activation
Any process that stops, prevents or reduces the frequency, rate or extent of microglial cell activation.
Identifier: GO:1903979
Synonyms: down regulation of microglial cell activation; down-regulation of microglial cell activation; downregulation of microglial cell activation
Parent terms: is a negative regulation of macrophage activation; is a negative regulation of neuroinflammatory response; is a regulation of microglial cell activation
Regulates: negatively regulates microglial cell activation
